Organism: Homo sapiens
Source: miEAA, miRWalk GO mature

microRNAs (12):
- hsa-let-7a-5p
- hsa-miR-101-3p
- hsa-miR-106b-5p
- hsa-miR-124-3p
- hsa-miR-128-3p
- hsa-miR-142-3p
- hsa-miR-155-5p
- hsa-miR-32-5p
- hsa-miR-335-5p
- hsa-miR-615-3p
- hsa-miR-9-5p
- hsa-miR-92a-3p

microRNA set: GO0005883 neurofilament
